# resistance to chemicals: decreased (benzothiazoles)

Organism: Saccharomyces cerevisiae S288C
Source: Saccharomyces Genome Database phenotype annotations

Genes whose perturbation gives this phenotype (36):
- ANP1 (Anp1p): null, homozygous diploid, systematic mutation set PMID:24360837
- GDA1 (guanosine diphosphatase): null, homozygous diploid, systematic mutation set PMID:24360837
- VPS9 (guanine nucleotide exchange factor VPS9): null, homozygous diploid, systematic mutation set PMID:24360837
- IRS4 (Irs4p): null, homozygous diploid, systematic mutation set PMID:24360837
- COG7 (Golgi transport complex subunit COG7): null, homozygous diploid, systematic mutation set PMID:24360837
- PHO80 (Pho80p): null, homozygous diploid, systematic mutation set PMID:24360837
- VPS74 (Vps74p): null, homozygous diploid, systematic mutation set PMID:24360837
- ARL1 (Arf family GTPase ARL1): null, homozygous diploid, systematic mutation set PMID:24360837
- SUR1 (mannosylinositol phosphorylceramide synthase catalytic subunit SUR1): null, homozygous diploid, systematic mutation set PMID:24360837
- TRS85 (Trs85p): null, homozygous diploid, systematic mutation set PMID:24360837
- COG5 (Golgi transport complex subunit COG5): null, homozygous diploid, systematic mutation set PMID:24360837
- VPS21 (Rab family GTPase VPS21): null, homozygous diploid, systematic mutation set PMID:24360837
- VPS45 (Vps45p): null, homozygous diploid, systematic mutation set PMID:24360837
- VPS38 (Vps38p): null, homozygous diploid, systematic mutation set PMID:24360837
- LOA1 (lysophosphatidic acid acyltransferase LOA1): null, homozygous diploid, systematic mutation set PMID:24360837
- SMC1 (cohesin subunit SMC1): null, heterozygous diploid, systematic mutation set PMID:24360837
- RIC1 (Ric1p): null, homozygous diploid, systematic mutation set PMID:24360837
- VPS3 (CORVET complex subunit VPS3): null, homozygous diploid, systematic mutation set PMID:24360837
- YPT6 (Rab family GTPase YPT6): null, homozygous diploid, systematic mutation set PMID:24360837
- COG8 (Golgi transport complex subunit COG8): null, homozygous diploid, systematic mutation set PMID:24360837
- SYS1 (Sys1p): null, homozygous diploid, systematic mutation set PMID:24360837
- SWA2 (auxilin-like protein SWA2): null, homozygous diploid, systematic mutation set PMID:24360837
- TLG2 (t-SNARE syntaxin TLG2): null, homozygous diploid, systematic mutation set PMID:24360837
- PEP7 (phosphatidylinositol-3-phosphate binding protein): null, homozygous diploid, systematic mutation set PMID:24360837
- VPS30 (beclin 1): null, homozygous diploid, systematic mutation set PMID:24360837
- VPS52 (Vps52p): null, homozygous diploid, systematic mutation set PMID:24360837
- GYP1 (GTPase-activating protein GYP1): null, homozygous diploid, systematic mutation set PMID:24360837
- MNN2 (alpha-1,2-mannosyltransferase MNN2): null, homozygous diploid, systematic mutation set PMID:24360837
- COG6 (Golgi transport complex subunit COG6): null, homozygous diploid, systematic mutation set PMID:24360837
- PEP12 (SNAP receptor PEP12): null, homozygous diploid, systematic mutation set PMID:24360837
- IPT1 (inositolphosphotransferase): null, homozygous diploid, systematic mutation set PMID:24360837
- CSG2 (mannosylinositol phosphorylceramide synthase regulatory subunit): null, homozygous diploid, systematic mutation set PMID:24360837
- VPS61 (Dubious open reading frame; unlikely to encode a functional protein, based on available experimental and comparative sequence data; not conserved in closely related Saccharomyces species; 4% of ORF overlaps the verified gene RGP1; deletion causes a vacuolar protein sorting defect): null, homozygous diploid, systematic mutation set PMID:24360837
- VPS63 (Vps63p): null, homozygous diploid, systematic mutation set PMID:24360837
- VAN1 (Van1p): null, homozygous diploid, systematic mutation set PMID:24360837
- SEC21 (coatomer subunit gamma): null, heterozygous diploid, systematic mutation set PMID:24360837

Parent terms: is a resistance to chemicals: decreased
